Therapeutic Target Database, literature-reported target

Drugs by highest clinical status
Investigative: PMID18178086C15 (antagonist); decyl dihydrogen phosphate (agonist); GRI977143 (agonist); BrP-LPA (antagonist); dodecylphosphate (agonist); dodecyl-thiophosphate (agonist); oleoyl-thiophosphate (agonist); NAEPA (agonist); Ki16425 (antagonist); 2-oleoyl-LPA (agonist); LPA (agonist)

Function: Seems to be coupled to the G(i)/G(o), G(12)/G(13), and G(q) families of heteromeric G proteins. Plays a key role in phospholipase C-beta (PLC-beta) signaling pathway. Stimulates phospholipase C (PLC) activity in a manner that is independent of RALA activation. Receptor for lysophosphatidic acid (LPA), a mediator of diverse cellular activities.
Class: GPCR rhodopsin
Synonyms: Lysophosphatidic acid receptor Edg-4; LPA2; LPA-2; LPA receptor 2; EDG4
Gene: LPAR2
Target: Lysophosphatidic acid receptor 2 (LPAR2)
